# ADHD and autism ASD pathways

Organism: Homo sapiens
Source: Harmonizome dataset WikiPathways Pathways 2024
Set type: pathway
Association: protein-pathway associations from curated pathways
Measurement: association by literature curation

Genes (370):
PIK3R2 SCN1B RHOA VAMP2 PCBD2 SLC52A1 NOS2 AKT3 SCN9A GABRA2 NMNAT1 DAG1 AANAT DLGAP5 NOX3 CYP2C19 SLC6A3 ACACA GRIN2B NGLY1 GOT2 PNMT ALDH9A1 GRIP1 MMACHC
ABL1 KCNA6 INSR SLC25A40 HTR1D ABCD4 TSC1 DLG5 SCN4B WIPI2 BHMT MECP2 IMPDH1 HTR1F KCNA1 CD320 GLS2 AGMO TAAR1 MTHFD2L AMN CNTN1 ATG3 ADSL XDH
GRIA1 IDO1 GRM2 AKT2 PIK3CD GRIN2A ATG10 GABRQ NCAM1 GLUL CNR1 SCN5A CTTN BECN1 CDO1 CACNG2 NLGN2 DEPTOR HTR7 ATIC DDC MAOB GABRG1 SORBS2 MMUT
MLST8 DGUOK HPRT1 GRM1 AHCY CACNG3 SLC19A1 HOMER3 GRIN3B GRM4 TDO2 GRIN2D MC4R CNTN6 AADAT KCNA4 CACNG6 TSC2 SCN4A SLC6A4 SHANK2 CSAD GABRA1 GRIA2 NADSYN1
KCNA3 MTHFD2 ADGRL3 GRIP2 GNAQ AOX1 GLS GKAP1 ABL2 DLG1 STX1A SHANK1 SOD3 ADRA1D CNTN4 AKT1S1 CACNG8 GK HTR3E PNPO ALDH2 GABRA4 ATG5 WDR45 CYP2C9
GABBR1 TCN2 CNTNAP2 CNTN3 HTR2A NLGN1 SLC52A2 ITPA CTH TNF GABRB1 PRKACG PRKAR2B ATG101 OXT ALPL CBL AKR1A1 PRKACA CBR1 MTOR HTR3D ADORA2A AKR1B1 DAGLA
ADRB2 DRD4 TCN1 SULT1A3 ATG7 MAT1A GRIA3 NLGN4X IDO2 COMT HTR3C GNMT PIK3R4 ADA SLC46A1 AKR1C3 ATG13 GABRA3 KCNA2 PIK3R3 QPRT GPHN DLGAP2 SESN1 PIK3AP1
GRIN3A EGFR PDGFRA FOLH1 PRKAA1 PRKCG SCN11A MTHFD1 MTR ADRA1A SESN2 APRT DLG3 GRM5 CPLX1 SYT1 SCN10A PIK3CA PRKCA KYAT1 DLGAP1 CALM1 HTR2B RPTOR NOX5
SCN8A CNTNAP4 SCN1A GABRB3 ADSS2 DLGAP4 GCAT CACNG7 PRKCB LOC124905408 IFNG RB1CC1 AGTR1 MMAA KCNA7 PDXK SCN3A GABRA5 TPH1 PLCG1 CNTN2 CNTNAP3 ABAT QDPR DRD5
DLGAP3 DAGLB ULK1 KYAT3 TPH2 HCFC1 GRM6 MTHFD1L MTRR OXTR DBH CNTNAP1 DLG2 MMADHC RIT2 HNMT HDC KCNA5 CNTN5 ALPI TYMS LOC107987425 NOX4 CTNNB1 SCN3B
PRKAR1A GCH1 SIRT3 SLC25A32 CACNG5 CYP2D6 AOC1 ALDH1L2 FMO1 SLC32A1 PNP GAD2 REN OPRM1 SLC52A3 NOS3 ATG2A GABRB2 PDGFRB HTR1E PTEN KYNU SLC18A1 SHMT1 FOLR2
NRXN3 RFK ACE DNMT1 RHEB PRKAA2 LOC102724560 GRM7 PTS SYP GABRD SOD2 KMO PLCG2 GATM MAT2B ALDH1L1 CACNG1 FOLR1 ATG14 GRIN2C HTR4 DLG4 GRIN1 GRM8
ATG12 CYP3A4 SLC25A13 FAAH NRXN1 AKR1C1 PTK2B PRKCD ASMT PRKCZ PCBD1 NLGN3 CBLIF SLC6A2 MAOA AKT1 TH SCN7A PRKACB ATG4A RICTOR DRD2 NOS1 SHMT2 SCN2B
WIPI1 ATG16L1 CUBN HTR6 LMBRD1 APP NRXN2 MAPKAP1 GABRG2 HTR3B DHFR AMPD1 ADRA1B MOCOS PRKAR1B CCT6A PIK3C3 CBS GRM3 MTHFR GRIA4 MAP1LC3A ADAM10 SNAP25 HOMER1
SLC6A1 SLC25A39 CACNG4 HOMER2 CNR2 SLC17A6 KIT GAD1 CACNA1C SCN2A SPR NOX1 PIK3R1 FAAH2 SLC25A12 SOD1 PAH PIK3CB STXBP1 STK11

Link: https://www.wikipathways.org/pathways/WP5420.html
